Disease: arteriolosclerosis
Species: Mus musculus
Database: Alliance of Genome Resources disease annotations
Description: An arteriosclerosis that is characterized by thickening of the wall of the small arteries and arterioles, caused by deposition of hyaline material in the wall or concentric smooth muscle wall hypertrophy, and results in lumen narrowing and tissue ischemia.
Identifier: DOID:5162
Synonyms: Arterioloscleroses
Parent terms: is a arteriosclerosis
Evidence codes: IEA electronic annotation

Associated genes (1):
- C3 (complement component 3): marker via orthology, IEA based on C3 (Hsa)
